Relations of Homo sapiens KCNE3 in curated interaction databases, through Pathway Commons

KCNE3 interacts with ABCA2 (BioGRID) [PMID 33961781]; ABCC2 (BioGRID) [PMID 33961781]; ACVR1 (BioGRID) [PMID 33961781]; ACVR1B (BioGRID) [PMID 33961781]; ACVR2A (BioGRID) [PMID 33961781]; ACVR2B (BioGRID) [PMID 33961781]; ADCY3 (BioGRID) [PMID 33961781]; ADCY6 (BioGRID) [PMID 33961781]; AGBL5 (BioGRID) [PMID 33961781]; AKT3 (BioGRID) [PMID 33961781]; ANKRD26 (BioGRID) [PMID 33961781]; ARHGAP39 (BioGRID) [PMID 33961781]; ARHGEF2 (BioGRID) [PMID 33961781]; ARK2N (BioGRID) [PMID 33961781]; ARL17A (BioGRID) [PMID 33961781]; ARL17B (BioGRID) [PMID 33961781]; ARMCX3 (BioGRID) [PMID 33961781]; ARRB2 (BioGRID) [PMID 33961781]; ATP2B4 (BioGRID) [PMID 33961781]; ATP7B (BioGRID) [PMID 33961781]; AXL (BioGRID) [PMID 33961781]; BET1 (BioGRID) [PMID 33961781]; BMPR1A (BioGRID) [PMID 33961781]; BMPR2 (BioGRID) [PMID 33961781]; BRD2 (BioGRID) [PMID 33961781].
KCNE3 interacts with BRD4 (BioGRID) [PMID 33961781]; C11orf68 (IntAct/BioGRID) [PMID 21900206]; C1orf43 (BioGRID) [PMID 33961781]; C5orf15 (BioGRID) [PMID 33961781]; CAPN15 (BioGRID) [PMID 33961781]; CBX2 (BioGRID) [PMID 33961781]; CC2D1B (BioGRID) [PMID 33961781]; CCDC50 (BioGRID) [PMID 33961781]; CCDC8 (BioGRID) [PMID 33961781]; CCDC88A (BioGRID) [PMID 33961781]; CD320 (BioGRID) [PMID 33961781]; CDC6 (BioGRID) [PMID 33961781]; CDK17 (BioGRID) [PMID 33961781]; CENPT (BioGRID) [PMID 33961781]; CEP350 (BioGRID) [PMID 33961781]; CEP78 (BioGRID) [PMID 33961781]; CERK (BioGRID) [PMID 33961781]; CFAP97 (BioGRID) [PMID 33961781]; CIB1 (BioGRID) [PMID 33961781]; CISD2 (BioGRID) [PMID 33961781]; CLCN3 (BioGRID) [PMID 33961781]; CNKSR3 (BioGRID) [PMID 33961781]; COIL (BioGRID) [PMID 33961781]; CSNK1G2 (BioGRID) [PMID 33961781]; CTDNEP1 (BioGRID) [PMID 33961781].
KCNE3 interacts with CTDSPL (BioGRID) [PMID 33961781]; CYTH1 (BioGRID) [PMID 33961781]; CYTH2 (BioGRID) [PMID 33961781]; DACT1 (BioGRID) [PMID 33961781]; DDR1 (BioGRID) [PMID 33961781]; DENND2C (BioGRID) [PMID 33961781]; DHFR (BioGRID) [PMID 33961781]; DIP2A (BioGRID) [PMID 33961781]; DIP2C (BioGRID) [PMID 33961781]; DNAJB2 (BioGRID) [PMID 33961781]; DNAJB4 (BioGRID) [PMID 33961781]; DNAJB5 (BioGRID) [PMID 33961781]; DNAJB6 (BioGRID) [PMID 33961781]; DNAJC7 (BioGRID) [PMID 33961781]; DRG2 (BioGRID) [PMID 33961781]; DST (BioGRID) [PMID 33961781]; DVL2 (BioGRID) [PMID 33961781]; DVL3 (BioGRID) [PMID 33961781]; EEF1A1 (IntAct/BioGRID) [PMID 21900206]; EFR3A (BioGRID) [PMID 33961781]; EPHA7 (BioGRID) [PMID 33961781]; EPHB4 (BioGRID) [PMID 33961781]; ERBIN (BioGRID) [PMID 33961781]; FAIM (BioGRID) [PMID 33961781]; FAM199X (BioGRID) [PMID 33961781].
KCNE3 interacts with FAM219A (BioGRID) [PMID 33961781]; FAM83D (BioGRID) [PMID 33961781]; FARP2 (BioGRID) [PMID 33961781]; FBXL19 (BioGRID) [PMID 33961781]; FBXO10 (BioGRID) [PMID 33961781]; FGFR1 (BioGRID) [PMID 33961781]; FGFR4 (BioGRID) [PMID 33961781]; FIBP (BioGRID) [PMID 33961781]; FIGNL1 (BioGRID) [PMID 33961781]; FRMD5 (BioGRID) [PMID 33961781]; FUT8 (BioGRID) [PMID 33961781]; GAPDH (IntAct/BioGRID) [PMID 21900206]; GOLGA2 (BioGRID) [PMID 33961781]; GOLM1 (IntAct/BioGRID) [PMID 21900206]; GOPC (BioGRID) [PMID 33961781]; GORASP1 (BioGRID) [PMID 33961781]; GOSR1 (BioGRID) [PMID 33961781]; GPBP1 (BioGRID) [PMID 33961781]; GPBP1L1 (BioGRID) [PMID 33961781]; GPRIN1 (BioGRID) [PMID 33961781]; GRAMD1A (BioGRID) [PMID 33961781]; GRAMD2B (BioGRID) [PMID 33961781]; GRK6 (BioGRID) [PMID 33961781]; GTF2F2 (BioGRID) [PMID 33961781]; GTPBP8 (BioGRID) [PMID 33961781].
KCNE3 interacts with GTSE1 (BioGRID) [PMID 33961781]; HAUS8 (BioGRID) [PMID 33961781]; HGS (BioGRID) [PMID 33961781]; HJURP (BioGRID) [PMID 33961781]; HOXD13 (BioGRID) [PMID 33961781]; IFITM3 (BioGRID) [PMID 33961781]; JAK1 (BioGRID) [PMID 33961781]; KCNN4 (BioGRID) [PMID 33961781]; KIF1B (BioGRID) [PMID 33961781]; KIF5A (IntAct/BioGRID) [PMID 21900206]; LACTB (BioGRID) [PMID 33961781]; LAPTM4B (BioGRID) [PMID 33961781]; LENG8 (BioGRID) [PMID 33961781]; LGR4 (BioGRID) [PMID 33961781]; LRBA (BioGRID) [PMID 33961781]; LRIF1 (IntAct/BioGRID) [PMID 21900206]; LRP10 (BioGRID) [PMID 33961781]; LRP6 (BioGRID) [PMID 33961781]; LRR1 (BioGRID) [PMID 33961781]; MAN1B1 (BioGRID) [PMID 33961781]; MAP3K21 (BioGRID) [PMID 33961781]; MAP3K7 (BioGRID) [PMID 33961781]; MAP4K4 (BioGRID) [PMID 33961781]; MAP7 (BioGRID) [PMID 33961781]; MAP7D1 (BioGRID) [PMID 33961781].
KCNE3 interacts with MAPKAP1 (BioGRID) [PMID 33961781]; MARCHF7 (BioGRID) [PMID 33961781]; MARK2 (BioGRID) [PMID 33961781]; MARK4 (BioGRID) [PMID 33961781]; MATCAP2 (BioGRID) [PMID 33961781]; MCM10 (BioGRID) [PMID 33961781]; MELK (BioGRID) [PMID 33961781]; MERTK (BioGRID) [PMID 33961781]; MFAP3 (BioGRID) [PMID 33961781]; MINK1 (BioGRID) [PMID 33961781]; MIS18BP1 (BioGRID) [PMID 33961781]; MLF1 (BioGRID) [PMID 33961781]; MLLT3 (BioGRID) [PMID 33961781]; MVB12A (BioGRID) [PMID 33961781]; MYADM (BioGRID) [PMID 33961781]; MYOF (BioGRID) [PMID 33961781]; MYRF (BioGRID) [PMID 33961781]; NAF1 (BioGRID) [PMID 33961781]; NAP1L3 (BioGRID) [PMID 33961781]; NBEAL1 (BioGRID) [PMID 33961781]; NDUFS4 (BioGRID) [PMID 33961781]; NEIL3 (BioGRID) [PMID 33961781]; NEK2 (BioGRID) [PMID 33961781]; NFRKB (BioGRID) [PMID 33961781]; NHSL3 (BioGRID) [PMID 33961781].
KCNE3 interacts with NISCH (BioGRID) [PMID 33961781]; NOTCH3 (BioGRID) [PMID 33961781]; NTHL1 (BioGRID) [PMID 33961781]; ODAD2 (BioGRID) [PMID 33961781]; ORC1 (BioGRID) [PMID 33961781]; OSBP (BioGRID) [PMID 33961781]; OSBPL10 (BioGRID) [PMID 33961781]; OSBPL11 (BioGRID) [PMID 33961781]; OSBPL6 (BioGRID) [PMID 33961781]; OSBPL9 (BioGRID) [PMID 33961781]; OSMR (BioGRID) [PMID 33961781]; PCDH9 (BioGRID) [PMID 33961781]; PCNX3 (BioGRID) [PMID 33961781]; PHF8 (BioGRID) [PMID 33961781]; PHLDB2 (BioGRID) [PMID 33961781]; PHLDB3 (BioGRID) [PMID 33961781]; PI4K2B (BioGRID) [PMID 33961781]; PIK3CA (BioGRID) [PMID 33961781]; PIK3CB (BioGRID) [PMID 33961781]; PIK3R1 (BioGRID) [PMID 33961781]; PIK3R2 (BioGRID) [PMID 33961781]; PIK3R3 (BioGRID) [PMID 33961781]; PKMYT1 (BioGRID) [PMID 33961781]; PKN2 (BioGRID) [PMID 33961781]; PKN3 (BioGRID) [PMID 33961781].
KCNE3 interacts with PKP2 (BioGRID) [PMID 33961781]; PKP4 (BioGRID) [PMID 33961781]; PLCB1 (BioGRID) [PMID 33961781]; PLCB3 (BioGRID) [PMID 33961781]; PLCD1 (BioGRID) [PMID 33961781]; PLCD3 (BioGRID) [PMID 33961781]; PLCH1 (BioGRID) [PMID 33961781]; PLEKHA5 (BioGRID) [PMID 33961781]; PLEKHB1 (BioGRID) [PMID 33961781]; PLEKHH3 (BioGRID) [PMID 33961781]; PLK1 (BioGRID) [PMID 33961781]; PMS1 (BioGRID) [PMID 33961781]; PNN (BioGRID) [PMID 33961781]; POC5 (BioGRID) [PMID 33961781]; POLA2 (IntAct/BioGRID) [PMID 21900206]; POM121 (BioGRID) [PMID 33961781]; POM121C (BioGRID) [PMID 33961781]; PPP1R15B (BioGRID) [PMID 33961781]; PRELID1 (BioGRID) [PMID 33961781]; PRICKLE1 (BioGRID) [PMID 33961781]; PRICKLE3 (BioGRID) [PMID 33961781]; PRKACB (BioGRID) [PMID 33961781]; PRKCD (BioGRID) [PMID 33961781]; PRR14 (BioGRID) [PMID 33961781]; PTPN14 (BioGRID) [PMID 33961781].
KCNE3 interacts with PTPRA (BioGRID) [PMID 33961781]; PTPRF (BioGRID) [PMID 33961781]; PTPRS (BioGRID) [PMID 33961781]; PUSL1 (BioGRID) [PMID 33961781]; QARS1 (IntAct/BioGRID) [PMID 21900206]; RAB13 (BioGRID) [PMID 33961781]; RAB9A (BioGRID) [PMID 33961781]; RABGEF1 (BioGRID) [PMID 33961781]; RAD18 (BioGRID) [PMID 33961781]; RASSF1 (IntAct/BioGRID) [PMID 21900206]; RELT (BioGRID) [PMID 33961781]; RHBDF2 (BioGRID) [PMID 33961781]; RHOBTB3 (BioGRID) [PMID 33961781]; RICTOR (BioGRID) [PMID 33961781]; RIGI (BioGRID) [PMID 32513696]; RIMS4 (BioGRID) [PMID 33961781]; RIOK3 (BioGRID) [PMID 33961781]; RNF149 (BioGRID) [PMID 33961781]; RNF34 (BioGRID) [PMID 33961781]; ROBO1 (BioGRID) [PMID 33961781]; RPUSD4 (BioGRID) [PMID 33961781]; RTL6 (BioGRID) [PMID 33961781]; RUNDC1 (BioGRID) [PMID 33961781]; SAMD1 (BioGRID) [PMID 33961781]; SBF1 (BioGRID) [PMID 33961781].
KCNE3 interacts with SDK1 (BioGRID) [PMID 33961781]; SECISBP2 (BioGRID) [PMID 33961781]; SESTD1 (BioGRID) [PMID 33961781]; SIPA1L2 (BioGRID) [PMID 33961781]; SLC12A2 (BioGRID) [PMID 33961781]; SLC12A4 (BioGRID) [PMID 33961781]; SLC12A7 (BioGRID) [PMID 33961781]; SLC20A1 (BioGRID) [PMID 33961781]; SLC20A2 (BioGRID) [PMID 33961781]; SLC22A15 (BioGRID) [PMID 33961781]; SLC30A3 (BioGRID) [PMID 33961781]; SLC30A6 (BioGRID) [PMID 33961781]; SLC30A7 (BioGRID) [PMID 33961781]; SLC35F5 (BioGRID) [PMID 33961781]; SLC43A1 (BioGRID) [PMID 33961781]; SLC44A1 (IntAct/BioGRID) [PMID 21900206]; SLC9A1 (BioGRID) [PMID 33961781]; SLITRK3 (BioGRID) [PMID 33961781]; SNAP47 (BioGRID) [PMID 33961781]; SNRK (BioGRID) [PMID 33961781]; SNX17 (BioGRID) [PMID 33961781]; SNX27 (BioGRID) [PMID 33961781]; SNX3 (BioGRID) [PMID 33961781]; SPATS2 (BioGRID) [PMID 33961781]; SPEN (BioGRID) [PMID 33961781].
KCNE3 interacts with SPRTN (BioGRID) [PMID 33961781]; SPRY4 (BioGRID) [PMID 33961781]; STAM (BioGRID) [PMID 33961781]; STAM2 (BioGRID) [PMID 33961781]; STARD3 (BioGRID) [PMID 33961781]; STX10 (BioGRID) [PMID 33961781]; STX12 (BioGRID) [PMID 33961781]; STX5 (BioGRID) [PMID 33961781]; STX6 (BioGRID) [PMID 33961781]; STX7 (BioGRID) [PMID 33961781]; SUN2 (BioGRID) [PMID 33961781]; SYT1 (BioGRID) [PMID 33961781]; TAB1 (BioGRID) [PMID 33961781]; TAB2 (BioGRID) [PMID 33961781]; TAF6L (BioGRID) [PMID 33961781]; TAF7 (BioGRID) [PMID 33961781]; THAP11 (BioGRID) [PMID 33961781]; TJP3 (BioGRID) [PMID 33961781]; TMC6 (BioGRID) [PMID 33961781]; TMEM131L (BioGRID) [PMID 33961781]; TMEM200A (BioGRID) [PMID 33961781]; TMEM201 (BioGRID) [PMID 33961781]; TNFRSF10B (BioGRID) [PMID 33961781]; TNIK (BioGRID) [PMID 33961781]; TOM1L1 (BioGRID) [PMID 33961781].
KCNE3 interacts with TRIM32 (BioGRID) [PMID 33961781]; TRIP12 (BioGRID) [PMID 33961781]; TYW1B (BioGRID) [PMID 33961781]; UBB (BioGRID) [PMID 33961781]; UGCG (BioGRID) [PMID 33961781]; USP32 (BioGRID) [PMID 33961781]; USP8 (BioGRID) [PMID 33961781]; UTP15 (BioGRID) [PMID 33961781]; VAMP3 (BioGRID) [PMID 33961781]; VAMP7 (BioGRID) [PMID 33961781]; VANGL1 (BioGRID) [PMID 33961781]; VANGL2 (BioGRID) [PMID 33961781]; VRK2 (BioGRID) [PMID 33961781]; WDR44 (BioGRID) [PMID 33961781]; WDR76 (BioGRID) [PMID 33961781]; YES1 (BioGRID) [PMID 33961781]; YIPF6 (BioGRID) [PMID 33961781]; ZDHHC20 (BioGRID) [PMID 33961781]; ZDHHC9 (BioGRID) [PMID 33961781]; ZNHIT6 (BioGRID) [PMID 33961781]; ZNRF3 (BioGRID) [PMID 33961781].
KCNE3 is in a complex with KCNQ1 (CORUM) [PMID 27626070].